Organism: Homo sapiens
Source: miEAA, NPInter mature

microRNAs (63):
hsa-miR-26b-3p, hsa-miR-632, hsa-miR-654-3p, hsa-miR-934, hsa-miR-30e-3p, hsa-miR-499a-3p, hsa-miR-4328, hsa-miR-633, hsa-miR-30b-3p, hsa-miR-25-3p, hsa-miR-943, hsa-miR-302b-3p, hsa-miR-301a-3p, hsa-miR-21-3p, hsa-miR-4261, hsa-miR-513b-5p, hsa-miR-30c-1-3p, hsa-miR-3130-3p, hsa-miR-4310, hsa-miR-624-3p, hsa-miR-513c-5p, hsa-miR-26a-2-3p, hsa-miR-1226-3p, hsa-miR-221-3p, hsa-miR-1297,
hsa-miR-507, hsa-miR-3065-3p, hsa-miR-1197, hsa-miR-223-3p, hsa-miR-3148, hsa-miR-302d-3p, hsa-miR-494-3p, hsa-miR-338-3p, hsa-miR-367-3p, hsa-miR-363-3p, hsa-miR-7-1-3p, hsa-miR-514b-3p, hsa-miR-449b-3p, hsa-miR-16-2-3p, hsa-miR-1231, hsa-miR-340-3p, hsa-miR-4288, hsa-miR-651-5p, hsa-miR-557, hsa-miR-1234-3p, hsa-miR-92b-3p, hsa-miR-1912-3p, hsa-miR-2861, hsa-miR-195-3p, hsa-miR-93-3p,
hsa-miR-142-3p, hsa-miR-548o-3p, hsa-miR-92a-1-5p, hsa-miR-548m, hsa-miR-30d-3p, hsa-miR-15b-3p, hsa-miR-7-2-3p, hsa-miR-664a-3p, hsa-miR-214-3p, hsa-miR-3132, hsa-miR-98-5p, hsa-miR-30a-3p, hsa-miR-32-3p

microRNA set: KIAA1279
